pum (pumilio)
Drosophila melanogaster, TFLink, small- and large-scale evidence

Targets (98):
Arl1, Asator, Atg17, ATPsynbeta, blw, brm, bves, by, CG10747, CG11076, CG11151, CG11857, CG13896, CG13921, CG13921-RC, CG14762, CG14762-RA, CG14965, CG17834, CG1888, CG3009, CG31808-RC, CG32022, CG34126, CG34126-RB,
CG42260, CG42260-RA, CG42671, CG43293, CG43658, CG44245, CG45101, CG5439, CG5558, CG5611, CG6316, CG6511, CG7656, CG8132, CG8892, CG9480, CHMP2B, CIA30, D19B, dco, Deaf1, dup, Dus2, eEF1gamma, elm,
Fbxl4, Fibp, Fkbp14, Glycogenin-RB, gro, Gyg, Helz, Hrd3, Hsp27, Hsp83, ITP, itpl1, itpl2, MED27, MFS18, mrt, Msp300, Mtl, Nelf-A, Nsun5, ORF1, PAN3, Phs, Poxm, Pss,
PTPMT1, Pyroxd1, Rdh1, RhoGAP71E, Rnp4F, RpL34b, RpS3A, Sans, SCCRO3, Sfmbt, sgg, Shc, SRPK, SRPK-RA, SRPK-RB, SRPK-RC, Stt3A, SuUR, Tcs5, Tina-1, Xe7, yem, zf30C
